TG(24:0/22:6(4Z,7Z,10Z,13Z,16Z,19Z)/22:2(13Z,16Z))
Homo sapiens, Harmonizome dataset HMDB Metabolites of Enzymes

Link: http://www.hmdb.ca/metabolites/HMDB47691
Set type: metabolite
Association: protein-metabolite associations by manual literature curation
Measurement: association by literature curation

Genes (34):
MGLL MTTP LIPF MOGAT1 PLB1 LIPC CPT1B LIPG APOA5 CPT2 DGAT2 PNPLA4 PNLIP APOC3 MOGAT3 PNPLA3 SLC27A1 CEL P4HB CPT1A LIPA DGAT1 LIPE CD36 LPL
CETP APOE CES1 MOGAT2 APOB APOA4 APOA1 PNLIPRP2 PNLIPRP1
